# exonucleolytic trimming to generate mature 3'-end of 5.8S rRNA from tricistronic rRNA transcript (SSU-rRNA, 5.8S rRNA, LSU-rRNA) (GO:0000467)

Organism: Caenorhabditis elegans
Source: WormEnrichr library Coexpression Predicted GO Biological Process 2018
Set type: genes predicted for the term from their co-expression with genes already linked to it

Genes (41):
psf-2, tdpt-1, H35B03.2, tipn-1, ccnk-1, tbp-1, B0336.13, bud-31, gfl-1, cyn-10, lin-54, zhit-1, crn-1, mrg-1, rsp-5, psf-1, prel-1, mdt-20, blos-4, pmlr-1, pen-2, dxbp-1, ssup-72, popl-4, fem-3,
dscc-1, sut-6, Y49F6B.9, taf-6.1, taf-13, rad-51, com-1, let-49, lin-52, rde-4, lsm-1, apc-10, inx-22, spr-2, ari-1.4, rfc-3
